# sprouty regulation of tyrosine kinase signals

Organism: Homo sapiens
Source: Harmonizome dataset Biocarta Pathways
Set type: pathway
Association: protein-pathway associations from curated pathways
Measurement: association by literature curation

Genes (20):
CBL, EGF, EGFR, GRB2, HRAS, MAP2K1, MAP2K2, MAPK1, MAPK3, PTPRB, RAF1, RASA1, SH3KBP1, SHC1, SOS1, SPRY1, SPRY2, SPRY3, SPRY4, SRC

Link: http://cgap.nci.nih.gov/Pathways/BioCarta/h_spryPathway
